Organism: Homo sapiens
Source: MSigDB 2026.2.Hs, GO biological process

Members (154):
BATF, BTK, C1QA, C1QB, C1QC, C1R, C1S, C2, C3, C4A, C4BPA, C4BPB, C5, CARD9, CCR6, CD19, CD226, CD27, CD40, CD40LG, CD46, CD70, CD74, CD81, CLCF1,
CR1, CR1L, CR2, CSF2RB, EXOSC3, EXOSC6, FCER1A, FCER1G, FCER2, FCGR1A, FCGR1BP, FCGR2A, FCGR2B, FCGR2C, FCGR3A, FCGR3B, FCMR, FCRLB, FOXJ1, HLA-E, HLA-G, HMCES, HSPD1, IGHA1, IGHA2,
IGHD, IGHE, IGHG1, IGHG2, IGHG3, IGHG4, IGHV1-18, IGHV1-24, IGHV1-3, IGHV1-45, IGHV1-58, IGHV1-69, IGHV1-69-2, IGHV1-69D, IGHV2-26, IGHV2-5, IGHV2-70, IGHV2-70D, IGHV3-11, IGHV3-13, IGHV3-15, IGHV3-16, IGHV3-20, IGHV3-21, IGHV3-23,
IGHV3-30, IGHV3-33, IGHV3-35, IGHV3-38, IGHV3-43, IGHV3-48, IGHV3-49, IGHV3-53, IGHV3-64, IGHV3-64D, IGHV3-66, IGHV3-7, IGHV3-72, IGHV3-73, IGHV3-74, IGHV4-28, IGHV4-31, IGHV4-34, IGHV4-39, IGHV4-4, IGHV4-59, IGHV4-61, IGHV5-10-1, IGHV5-51, IGHV6-1,
IGHV7-4-1, IGHV7-81, IGHV8-51-1, IGKC, IGLC1, IGLC2, IGLC3, IGLC6, IGLC7, IGLL1, IGLL5, IL10, IL21, IL21R, IL2RB, IL2RG, IL4, IL40, IL9R, KMT5B, KMT5C, LIG4, MAD2L2, MLH1, MSH2,
MSH6, NBN, NECTIN2, NFKBIZ, PARP3, PAXIP1, PCYT1A, PMS2, RIF1, RNF168, RNF8, SANBR, SHLD1, SHLD2, SHLD3, SLA2, SLC15A4, SUPT6H, SUSD4, TFRC, TGFB1, TLR8, TNFSF13, TNFSF4, TP53BP1,
TRAF3IP2, TREM2, XCL1, ZP3

Gene list: GOBP_B_CELL_MEDIATED_IMMUNITY
B cell mediated immunity
Exact source: GO:0019724
